exonucleolytic trimming to generate mature 3'-end of 5.8S rRNA from tricistronic rRNA transcript (SSU-rRNA, 5.8S rRNA, LSU-rRNA)
Caenorhabditis elegans, Gene Ontology annotations

Exonucleolytic digestion of a pre-rRNA molecule to generate the mature 3'-end of a 5.8S rRNA molecule derived from an originally tricistronic pre-rRNA transcript that contained the Small Subunit (SSU) rRNA, the 5.8S rRNA, and the Large Subunit (LSU) rRNA in that order from 5' to 3' along the primary transcript.

Identifier: GO:0000467
Parent terms: is a rRNA 3'-end processing; part of maturation of 5.8S rRNA from tricistronic rRNA transcript (SSU-rRNA, 5.8S rRNA, LSU-rRNA)
Aspect: biological process
Evidence codes: IBA biological aspect of ancestor; IDA direct assay; IEA electronic annotation

Genes annotated directly (2):
- crn-3 (Exosome complex component 10 homolog): involved in, IEA; IBA
- eri-1 (3'-5' exonuclease eri-1): involved in, IDA PMID:18438419; IBA

Genes annotated directly: involved in, IBA (9):
- crn-4 (3'-5' exonuclease crn-4)
- exos-7 (Ribosomal RNA-processing protein 42)
- exos-9 (Exosome complex component RRP45)
- exos-2 (Exosome complex component RRP4 homolog)
- M02B7.2 (Exonuclease domain-containing protein)
- R02D3.8 (Exonuclease domain-containing protein)
- exos-3 (Exosome complex component RRP40)
- exos-1 (Exosome complex component CSL4 homolog)
- exos-8 (Ribosomal RNA-processing protein 43)
